Cell type: Glomerular cell, Kidney
Species: Homo sapiens
Database: CellMarker 2.0
Cell Ontology: CL:1000746
Papers: Kidney Int. Kidney international 2020 (PMID 32918942)
Tissue: Kidney
Condition: normal

Marker genes (1):
- WT1 (WT1 transcription factor): experiment (PMID 32918942)
